Organism: Mus musculus
Source: miEAA, miRPathDB GO Molecular function mature

microRNAs (22):
- mmu-miR-130a-3p
- mmu-miR-1a-3p
- mmu-miR-677-5p
- mmu-miR-1931
- mmu-miR-378b
- mmu-miR-206-3p
- mmu-miR-290a-3p
- mmu-miR-291b-3p
- mmu-miR-301a-3p
- mmu-miR-679-3p
- mmu-miR-463-3p
- mmu-miR-467b-5p
- mmu-miR-292a-3p
- mmu-miR-130b-3p
- mmu-miR-467h
- mmu-miR-721
- mmu-miR-151-3p
- mmu-miR-467e-5p
- mmu-miR-325-3p
- mmu-miR-467c-5p
- mmu-miR-467a-5p
- mmu-miR-467d-5p

microRNA set: odorant binding
